Organism: Danio rerio
Source: FishEnrichr library GO Biological Process 2018
Set type: genes annotated to a Gene Ontology biological process

Genes (51):
- si:ch211-214j8
- has2 (hyaluronan synthase 2)
- skib (SKI proto-oncogene b)
- ppp4cb (protein phosphatase 4, catalytic subunit b)
- ccn6 (cellular communication network factor 6)
- tfap2b (transcription factor AP-2 beta)
- smad6a (SMAD family member 6a)
- gdf6a (growth differentiation factor 6a)
- bmp16 (bone morphogenetic protein 16)
- shha (sonic hedgehog signaling molecule a)
- dzip1 (DAZ interacting zinc finger protein 1)
- skor1a (SKI family transcriptional corepressor 1a)
- spaw (southpaw)
- zmynd11 (zinc finger, MYND-type containing 11)
- spartb (spartin b)
- bambia (BMP and activin membrane bound inhibitor a)
- skor2 (SKI family transcriptional corepressor 2)
- dab2 (DAB adaptor protein 2)
- slc33a1 (solute carrier family 33 member 1)
- smurf1 (SMAD specific E3 ubiquitin protein ligase 1)
- sparta (spartin a)
- sfrp5 (secreted frizzled-related protein 5)
- lemd3 (LEM domain containing 3)
- zdhhc13 (zDHHC palmitoyltransferase 13)
- scube2 (signal peptide, CUB domain, EGF-like 2)
- dharma (dharma)
- bmper (BMP binding endothelial regulator)
- skia (SKI proto-oncogene a)
- foxh1 (forkhead box H1)
- rargb (retinoic acid receptor, gamma b)
- fstl1a (follistatin like 1a)
- bmp4 (bone morphogenetic protein 4)
- sfrp1a (secreted frizzled-related protein 1a)
- snw1 (SNW domain containing 1)
- fbxl15 (F-box and leucine rich repeat protein 15)
- noto (notochord homeobox)
- b4galt5 (beta-1,4-galactosyltransferase 5)
- tbx16 (T-box transcription factor 16)
- szl (sizzled)
- bmp2b (bone morphogenetic protein 2b)
- gata6 (GATA binding protein 6)
- skor1b (SKI family transcriptional corepressor 1b)
- skilb (SKI-like proto-oncogene b)
- bmp2a (bone morphogenetic protein 2a)
- igfbp3 (insulin like growth factor binding protein 3)
- tbxta (T-box transcription factor Ta)
- acsl4a (acyl-CoA synthetase long chain family member 4a)
- chrd (chordin)
- fstl1b (follistatin like 1b)
- smurf2 (SMAD specific E3 ubiquitin protein ligase 2)
- ldb2a (LIM domain binding 2a)

Gene list: regulation of BMP signaling pathway (GO:0030510)
